# Pain, Intractable

Organism: Homo sapiens
Source: Harmonizome dataset HuGE Navigator Gene-Phenotype Associations
Set type: phenotype
Association: gene-phenotype associations by automated GWAS curation
Measurement: genetic association by text-mining

Genes (7):
ARRB2, COMT, DRD3, MEFV, OPRM1, STAT6, UGT2B7
